Neurotransmitter transport
Homo sapiens, Human Protein Atlas

Genes (37):
- CPLX1 (complexin 1)
- CPLX2 (complexin 2)
- CPLX3 (complexin 3)
- CPLX4 (complexin 4)
- ICA1 (islet cell autoantigen 1)
- RIMS1 (regulating synaptic membrane exocytosis 1)
- RIMS3 (regulating synaptic membrane exocytosis 3)
- RIMS4 (regulating synaptic membrane exocytosis 4)
- SLC17A6 (solute carrier family 17 member 6)
- SLC17A7 (solute carrier family 17 member 7)
- SLC17A8 (solute carrier family 17 member 8)
- SLC18A1 (solute carrier family 18 member A1)
- SLC18A2 (solute carrier family 18 member A2)
- SLC18A3 (solute carrier family 18 member A3)
- SLC32A1 (solute carrier family 32 member 1)
- SLC6A1 (solute carrier family 6 member 1)
- SLC6A11 (solute carrier family 6 member 11)
- SLC6A12 (solute carrier family 6 member 12)
- SLC6A13 (solute carrier family 6 member 13)
- SLC6A15 (solute carrier family 6 member 15)
- SLC6A16 (solute carrier family 6 member 16)
- SLC6A17 (solute carrier family 6 member 17)
- SLC6A18 (solute carrier family 6 member 18)
- SLC6A2 (solute carrier family 6 member 2)
- SLC6A3 (solute carrier family 6 member 3)
- SLC6A4 (solute carrier family 6 member 4)
- SLC6A5 (solute carrier family 6 member 5)
- SLC6A6 (solute carrier family 6 member 6)
- SLC6A7 (solute carrier family 6 member 7)
- SLC6A9 (solute carrier family 6 member 9)
- STX1A (syntaxin 1A)
- STX1B (syntaxin 1B)
- STX3 (syntaxin 3)
- STX4 (syntaxin 4)
- SV2A (synaptic vesicle glycoprotein 2A)
- SV2B (synaptic vesicle glycoprotein 2B)
- SV2C (synaptic vesicle glycoprotein 2C)
